Gene set: GLAUCOMA
Species: Homo sapiens
Database: Enrichr library GWAS Catalog 2025
Set type: genes mapped to variants associated with a trait
Resource: https://www.ebi.ac.uk/gwas

Genes (52):
ABCA1, AFAP1, ANGPT1, ANKH, ANTXR1, ARHGEF12, BICC1, CADM2, CAV1, CAV2, CDH11, CDKN2B, CFTR, CHEK2, CTTNBP2, DGKG, DNAJC24, EEF2KMT, ELOVL5, ELP4, ETS1, EXOC2, FBXO32, FMNL2, FOXC1,
GAS7, LMX1B, LOC101929614, LPP, ME3, MECOM, MYOF, PDE7B, PKHD1, PLCE1, PNPT1, PRKAG2, PTCD2, RBFOX1, SEMA3C, SEMA3F, SIX1, SIX6, SRBD1, SUPT3H, TES, THSD7A, TMCO1, TMEM181, TRIOBP,
TSC22D2, TXNRD2
